Organism: Rattus norvegicus
Source: TFLink, small- and large-scale evidence (part 1 of 2)

Targets (3711):
2200002J24Rikl, 2310002L09Rikl, 2700097O09Rikl, 6430548M08Rikl, 9030612E09Rikl, Aacs, Aanat, Aars1, Abat, Abca1, Abca2, Abca3, Abca5, Abcb10, Abcb1a, Abcb1b, Abcb4, Abcb6, Abcb8, Abcc10, Abcc4, Abcc5, Abcc8, Abcd4, Abce1,
Abcf3, Abcg1, Abcg2, Abcg3l1, Abhd11, Abhd12, Abhd13, Abhd14a, Abhd14b, Abhd16a, Abhd17b, Abhd18, Abhd5, Abhd8, Abi1, Abl2, Ablim2, Abr, Abraxas1, Abt1, Abtb1, Acaa1a, Acad10, Acad9, Acadsb,
Acadvl, Acap2, Acap3, Acat2, Acat2l1, Acbd6, Ache, Ackr3, Acly, Aco1, Acot2, Acot3, Acot8, Acp1, Acsbg1, Acsl1, Acss2, Actg1, Actn1, Actn2, Actn4, Actr2, Actrt3, Acy1, Adam15,
Adam17, Adam9, Adamts10, Adamts14, Adamts17, Adamtsl2, Adamtsl4, Adat2, Adcy6, Adcy9, Add3, Adgra3, Adgrb2, Adgrf3, Adgrg1, Adgrv1, Adipor1, Adk, Adnp, Adora1, Adprh, Adrb2, Adss2, Aff1, Afg2a,
Afg2b, Afg3l1, Aggf1, Ago3, Agpat1, Agpat4, Agpat5, Agtpbp1, Ahcyl1, Ahcyl2, Aip, Ak6, Akap10, Akap11, Akap12, Akap13, Akap17a, Akap17b, Akap8l, Akap9, Akip1, Akirin1, Akr1b1, Alad, Alas1,
Aldh16a1, Aldh2, Aldh5a1, Aldh9a1, Alg1, Alg11, Alg13, Alg8, Alkbh2, Alkbh5, Alms1, Aloxe3, Alyref, Amd1, Amigo1, Amn1, Amotl2, Ampd2, Anapc10, Anapc11, Anapc16, Anapc5, Angel1, Angptl8, Ank2,
Ankef1, Ankhd1, Ankib1, Ankle2, Ankmy2, Ankrd10, Ankrd13b, Ankrd17, Ankrd26, Ankrd37, Ankrd39, Ankrd40, Ankrd50, Ankrd55, Ankrd6, Ankrd63, Ankrd7, Anks1a, Anks3, Anks6, Ano10, Ano2, Anp32a, Anp32b, Anp32e,
Anpep, Antxr2, Anxa10, Anxa2, Anxa7, Aopep, Ap1m1, Ap2a1, Ap3b2, Ap3m1, Ap5b1, Apba1, Apbb1, Apbb3, Aplp1, Apmap, Apoo, Appbp2, Appl2, Aprt, Arf1, Arf3, Arf4, Arfgef2, Arfip1,
Arfip2, Arfrp1, Arglu1, Arhgap1, Arhgap10, Arhgap11a, Arhgap20, Arhgap22, Arhgap24, Arhgap25, Arhgap35, Arhgdia, Arhgdib, Arhgef16, Arhgef17, Arhgef2, Arhgef26, Arhgef3, Arhgef37, Arhgef39, Arl1, Arl6ip6, Arl8b, Armc2, Armc6,
Armcx3, Armcx6, Arnt, Arpc1a, Arpc5, Arrb1, Arrb2, Arrdc1, Arrdc4, Asah1, Asap2, Asap3, Asb13, Asb7, Asb8, Ascc1, Ascl1, Asf1a, Ash1l, Asmtl, Aspdh, Asph, Asphd2, Aspscr1, Atad1,
Atad2b, Atf6, Atf7, Atg16l2, Atg3, Atl1, Atl2, Atm, Atosa, Atp10d, Atp13a2, Atp13a3, Atp1a3, Atp1b1, Atp2b1, Atp5f1c, Atp5f1d, Atp5f1e, Atp5if1, Atp5mc1, Atp5mc2, Atp5mc3, Atp5me, Atp5po, Atp6v0b,
Atp6v0d1, Atp6v0e1, Atp6v0e2, Atp6v1a, Atp6v1b2, Atp6v1c1, Atp6v1h, Atp7a, Atp7b, Atp8b1, Atpaf2, Atraid, Atrn, Atxn3, Atxn7l1, Atxn7l2, Auh, Aup1, Aurkb, Azin1, B3galnt1, B3galnt2, B3galt2, B3galt4, B3galt6,
B3gat3, B4galnt4, B4galt1, B4galt2, B4galt3, B4galt5, B4galt6, B4galt7, Bace2, Bag6, Baiap2, Baiap2l1, Banp, Barhl1, Barx2, Batf3, Bax, Baz1b, Bbln, Bbof1, Bbs9, Bbx, Bcam, Bcap29, Bcar1,
Bcar3, Bcas2, Bcat2, Bccip, Bckdha, Bckdk, Bcl2, Bcl2l11, Bcl2l13, Bcl7b, Bcl7c, Bcs1l, Bdh1, Bdnf, Becn1, Begain, Bend4, Bex3, Bfar, Bhlhe40, Bhlhe41, Bicdl1, Bid, Bin1, Birc5,
Birc6, Bltp2, Bltp3a, Bmerb1, Bnip3l, Bod1, Bola3, Bop1, Bora, Borcs6, Bpifa3, Braf, Brap, Brat1, Brd7, Brd8, Brd9, Bri3bp, Brinp2, Brk1, Brme1, Brpf1, Bscl2, Bsdc1, Bsg,
Bsn, Bst2, Btaf1, Btg2, Btg3, Bub1, Bud13, C10h1orf35, C11h21orf91, C12h12orf76, C13h1orf226, C13h2orf76, C14h5orf52, C15h14orf119, C17h10orf67, C1d, C1h11orf58, C1qbp, C1ql3, C20h6orf136, C2cd5, C3h11orf96, C3h9orf78, C5h1orf174, C5h8orf34,
C7h22orf23, C8h11orf71, C8h15orf61, Ca11, Ca2, Cables1, Cabp1, Cabp2, Cacfd1, Cacna1b, Cacna1d, Cacna2d1, Cacng3, Cacng4, Cacng7, Cadm2, Cage1, Calhm1, Calm1, Calm2, Calm3, Calml4, Camk2a, Camk2b, Camk2n2,
Camkk1, Camsap2, Camsap3, Camta1, Cand1, Cant1, Cap2, Capn15, Capn5, Caps2, Capza2, Card9, Carm1, Carnmt1, Casc3, Casd1, Caskin2, Casp2, Casp9, Casr, Castor2, Catsper2, Cbarp, Cbfa2t2, Cbl,
Cbln1, Cbr3, Cbx3, Cbx5, Cbx6, Cbx7, Cbx8, Cby1, Cc2d1a, Cc2d1b, Ccar2, Ccdc107, Ccdc112, Ccdc126, Ccdc127, Ccdc14, Ccdc148, Ccdc150, Ccdc167, Ccdc181, Ccdc184, Ccdc32, Ccdc33, Ccdc47, Ccdc6,
Ccdc62, Ccdc78, Ccdc86, Ccdc87, Ccdc92, Ccdc93, Ccl26, Ccna2, Ccne1, Ccne2, Ccnjl, Ccnk, Ccnl2, Ccno, Ccnt2, Ccs, Ccser2, Cct3, Cct5, Cct6a, Cct7, Cct8, Cd164, Cd200r1, Cd276,
Cd2ap, Cd40, Cd47, Cd63, Cd81, Cdc123, Cdc16, Cdc37l1, Cdc42, Cdc42bpb, Cdc42ep3, Cdc42se1, Cdc50a, Cdc5l, Cdc6, Cdc7, Cdc73, Cdca2, Cdca7l, Cdh2, Cdh7, Cdhr1, Cdhr3, Cdhr5, Cdk11b,
Cdk12, Cdk13, Cdk15, Cdk2ap2, Cdk5, Cdk5r1, Cdk7, Cdkn1a, Cdkn1b, Cds1, Cdt1, Cebpb, Cecr2, Celf6, Cemip2, Cenpb, Cenpc, Cenpf, Cenpn, Cenpp, Cenpv, Cep104, Cep112, Cep120, Cep19,
Cep290, Cep295, Cep41, Cep57, Cep57l1, Cep68, Cer1, Cers1, Cers2, Cers5, Cert1, Cfap184, Cfap210, Cfap298, Cfap36, Cfap73, Cfap96, Cfap97, Cfap99, Cfd, Cgn, Chac1, Chac2, Chadl, Chchd1,
Chchd3, Chchd4, Chchd5, Chd1l, Chd3, Chd4, Chd5, Chdh, Chek1, Chek2, Cherp, Chga, Chgb, Chkb, Chmp2b, Chmp3, Chmp4b, Chmp5, Chordc1, Chp1, Chpf, Chrd, Chrdl2, Chrnb2, Chst11,
Chst13, Chst8, Chsy1, Chtop, Ciao2b, Cic, Cilk1, Cimap3, Cimip2c, Cinp, Cipc, Ciroz, Cisd1, Cisd3, Cited2, Ciz1, Cks2, Clba1, Clcn3, Clcn6, Clcn7, Cldn11, Cldn9, Cldnd1, Clk2,
Clk3, Cln3, Clns1a, Clpb, Clpp, Clptm1l, Clpx, Cltb, Cltc, Clu, Clxn, Clybl, Cmbl, Cmip, Cmtr1, Cmtr2, Cnbp, Cnih1, Cnksr2, Cnksr3, Cnnm1, Cnnm2, Cnnm3, Cnnm4, Cnot4,
Cnot8, Cnp, Cnppd1, Cntfr, Coa4, Coa5, Coa6, Coa7, Cog1, Cog6, Col16a1, Col6a6, Commd10, Commd3, Commd8, Comp, Comt, Cope, Copg1, Coq10b, Coq8a, Coq8b, Coro1c, Cox15, Cox20,
Cox5a, Cox5b, Cox6a1, Cox8a, Coxfa4, Coxfa4l3, Cpa2, Cpd, Cpeb2, Cped1, Cplane2, Cpm, Cpne5, Cpne7, Cpne8, Cpox, Cpsf3, Cpsf4, Cpsf7, Crabp1, Crat, Crb3, Crebl2, Crebrf, Crip2,
Cript, Crlf2, Crls1, Crocc, Crtc1, Cry1, Cry2, Crybb3, Csdc2, Csf2ra, Csf3, Csgalnact2, Csnk1a1, Csnk1g2, Csnk2a2, Csnk2b, Csrnp2, Cstb, Cstf1, Cstf2, Ctbp1, Ctns, Ctsa, Ctsf, Ctu1,
Cul3, Cul4a, Cul5, Cul7, Cul9, Cutc, Cx3cl1, Cxcl1, Cxcl10, Cxcl12, Cxcl16, Cxcl2, Cxcr4, Cxxc4, Cyb5d1, Cyb5d2, Cyct, Cyp1b1, Cyp46a1, Cyp4f1, Cyp51, Cyren, Cyth1, Cyth4, Dact1,
Daglb, Dap, Dap3, Dazap1, Dazap2, Dbi, Dbil5, Dbp, Dcaf10, Dcaf11, Dcaf12, Dcaf13, Dcaf4, Dcaf7, Dclk2, Dcp1b, Dcph1, Ddah1, Ddb1, Ddb2, Ddhd2, Ddit3, Ddn, Ddr1, Ddt,
Ddx1, Ddx20, Ddx23, Ddx24, Ddx39a, Ddx39b, Ddx3x, Ddx41, Ddx42, Ddx47, Ddx49, Ddx50, Ddx51, Ddx54, Decr2, Dedd2, Defb1, Degs1, Dennd10, Dennd11, Dennd2d, Dennd3, Dennd5a, Dennd6a, Depdc7,
Dffb, Dgkg, Dgkz, Dguok, Dhcr7, Dhdds, Dhps, Dhrs7, Dhx33, Dhx34, Dhx37, Diablo, Diaph1, Dimt1, Dip2c, Dipk1a, Dipk1b, Diras1, Disp2, Dll1, Dll3, Dll4, Dlx2, Dlx4, Dmbx1,
Dmtf1, Dmtn, Dmxl2, Dnaaf1, Dnaaf10, Dnaaf19, Dnaaf4, Dnaaf5, Dnajb1, Dnajb11, Dnajb4, Dnajb9, Dnajc1, Dnajc11, Dnajc13, Dnajc16, Dnajc17, Dnajc25, Dnajc8, Dnhd1, Dnmt1, Dnmt3b, Doc2a, Dock7, Dock8,
Dok3, Dolk, Dop1a, Dorip1, Dot1l, Dpagt1, Dpf1, Dpf2, Dph1, Dph6, Dpm1, Dpp6, Dpp7, Dpy19l1, Dpy19l2, Dpy19l4, Dpy30, Dpysl4, Dqx1, Dram1, Drc4, Drc8, Dsg2, Dsn1, Dstn,
Dtl, Dtnbp1, Dtx2, Dus3l, Dusp1, Dusp10, Dusp18, Dusp19, Dusp22, Dusp26, Dusp29, Dusp6, Dvl1, Dvl2, Dydc1, Dym, Dync1i1, Dync1li2, Dynll1, Dynll2, Dyrk1b, Dzank1, Dzip1, E2f1, E2f2,
E2f3, E2f6, E2f7, E2f8, Ears2, Ebp, Eci1, Ecpas, Ecsit, Eda, Edc3, Edem2, Edem3, Eef1akmt3, Eef2, Eef2k, Eef2kmt, Eeig1, Eeig2, Efcab10, Eftud2, Egr2, Egr4, Ehd1, Ehmt1,
Ehmt2, Eid1, Eid2, Eif1b, Eif2ak1, Eif2b1, Eif2b3, Eif2b4, Eif2s2, Eif3a, Eif3b, Eif3d, Eif3e, Eif3j, Eif3k, Eif4a1, Eif4a2, Eif4b, Eif4e, Eif4ebp3, Eif4enif1, Eif4g1, Eif4h, Eif5a, Elapor1,
Elavl2, Elf3, Elfn2, Elmod1, Elob, Eloc, Elovl1, Elp2, Emb, Emc6, Emc8, Emg1, Enah, Enc1, Endog, Eno1, Eno4, Entpd2, Entpd7, Entrep3, Eny2, Epb41l4b, Epcam, Epg5, Epha2,
Epha7, Epm2a, Epop, Eprs1, Eps15l1, Erap1, Erc1, Ercc8, Eri1, Erlec1, Erlin1, Ero1a, Erp29, Erp44, Esf1, Espn, Esrp1, Esrra, Esyt2, Etfb, Ethe1, Etnk2, Ets1, Etv3, Etv4,
Eva1c, Evc, Evc2, Evpl, Ewsr1, Exd1, Exo5, Exoc3l2, Exoc8, Exog, Exosc1, Exosc3, Exosc5, Eya1, Ezh2, F10, F2, F3, F8, Fa2h, Fabp5, Fads2, Fads6, Faf2, Fahd2a,
Fam110a, Fam117b, Fam120b, Fam120c, Fam124a, Fam133b, Fam13c, Fam149a, Fam162a, Fam167a, Fam168a, Fam168b, Fam171b, Fam177a1, Fam181b, Fam193a, Fam193b, Fam20c, Fam216a, Fam219b, Fam220a, Fam227b, Fam228b, Fam229b, Fam234b,
Fam3c, Fam53a, Fam72a, Fam76b, Fam91a1, Fam98a, Fam98c, Fan1, Fancc, Fancg, Fank1, Far1, Fasn, Fastkd3, Faul1, Fbl, Fbln1, Fbn2, Fbxl12, Fbxl13, Fbxl20, Fbxl21, Fbxl3, Fbxl4, Fbxo30,
Fbxo31, Fbxo33, Fbxo43, Fbxo45, Fbxo7, Fbxw11, Fbxw5, Fcgr2b, Fcho2, Fen1, Fez1, Fgf19, Fgfr1op2, Fgfr3, Fgfr4, Fhad1, Fhip1a, Fhip1b, Fhip2a, Fhod3, Fignl1, Filip1, Fimp1, Fip1l1, Fkbp10,
Fkbp1a, Fkbp2, Fkbp3, Flcn, Flii, Flot1, Flvcr2, Flywch1, Fmr1, Fnip2, Fnta, Focad, Fosl2, Foxa3, Foxk2, Foxo1, Foxo3, Foxo4, Foxred1, Foxred2, Fpgt, Fra10ac1, Frrs1l, Frs2, Fsd1l,
Fst, Fstl4, Fth1, Ftl1, Ftsj1, Fuca1, Fundc1, Furin, Fut1, Fut9, Fuz, Fxr2, Fyco1, Fyn, Fzd3, Fzd4, Fzd9, G0s2, G2e3, G6pc1, G6pc3, Gab1, Gabarap, Gabarapl2, Gabbr1,
Gabbr2, Gabpb1, Gabra2, Gabra4, Gabrg2, Gabrg3, Gabrq, Gad1, Gadd45a, Gadd45b, Gadd45g, Gal3st1, Galnt12, Galnt14, Galnt6, Galnt7, Galr1, Gamt, Gapdh, Gapvd1, Gart, Gast, Gata4, Gatb, Gcat,
Gcfc2, Gcg, Gcgr, Gchfr, Gck, Gclc, Gcn1, Gcnt2, Gda, Gdf1, Gdf15, Gdf5, Gdi2, Gdpd1, Gemin2, Gemin6, Gemin7, Gemin8, Gen1, Get4, Gfm1, Gfod2, Gfpt1, Gga2, Ggcx,
Ggh, Ggnbp2, Ggt7, Ggta1, Ghr, Gid8, Gin1, Gipc1, Git2, Gla, Glmn, Glp1r, Glrx2, Glrx3, Glrx5, Gls, Gls2, Glt1d1, Glud1, Glyr1, Gm2a, Gm3045l, Gmcl1, Gmpr, Gna11,
Gna13, Gnai1, Gnaq, Gnas, Gnaz, Gnb1l, Gng10, Gng3, Gng4, Gng5, Gng7, Gng8, Gnl1, Gnl2, Gnl3, Gnptg, Golga1, Golga3, Golga4, Golim4, Golt1a, Golt1b, Gorasp1, Gorasp2, Got1,
Gpaa1, Gpank1, Gpat4, Gpatch11, Gpatch4, Gpcpd1, Gpd1, Gpm6a, Gpr137b, Gpr146, Gpr150, Gpr157, Gpr160, Gpr165, Gpr176, Gpr179, Gpr180, Gpr19, Gpr37, Gpr6, Gprc5c, Gpsm1, Gpt2, Gpx3, Gpx4,
Gramd2b, Gramd4, Grap2, Grb2, Grem2, Grhpr, Gria2, Grik3, Grin1, Grk5, Grpel1, Grsf1, Grtp1, Gsap, Gse1, Gsr, Gss, Gstm4, Gsto1, Gsto2, Gstz1, Gtf2e2, Gtf2h1, Gtf2h5, Gtf3a,
Gtf3c1, Gtpbp2, Gtpbp4, Guca2b, Gucd1, Gucy1a2, Guk1, Gxylt1, Gyg1, Gys1, H1f1, H2ac18, H2bc3, H3c15, H4c2, Habp4, Hacd2, Hacd3, Hacl2, Haghl, Hamp, Hao2, Hapln4, Hapstr1, Hars1,
Hars2, Has2, Haspin, Haus5, Haus6, Hax1, Hbegf, Hbp1, Hbs1l, Hcar2, Hccs, Hcfc1, Hcfc1r1, Hcfc2, Hcn3, Hcrtr1, Hdac11, Hdac2, Hdac4, Hdac7, Hdgfl2, Hdhd3, Hdip1, Heatr3, Heatr4,
Heatr5b, Hebp2, Hectd1, Heg1, Helb, Helq, Helz, Hepacam2, Herc4, Herpud1, Herpud2, Hexa, Hexb, Hexd, Hexim2, Hey1, Hgfac, Hhipl1, Hibadh, Hif1a, Higd1a, Hint3, Hipk1, Hipk2, Hipk3,
Hist1h2bq, Hlx, Hmces, Hmgcl, Hmgn2-ps4, Hmgn3, Hmox1, Hmox2, Hmx1, Hnrnpa0, Hnrnpa1, Hnrnpd, Hnrnpf, Hnrnph1, Hnrnpm, Homer1, Hoxb13, Hoxc13, Hoxd1, Hp1bp3, Hpdl, Hpgd, Hps3, Hps5, Hrh3,
Hs6st1, Hsd17b10, Hsd17b7, Hsd17b8, Hsdl1, Hsf1, Hsf2bp, Hsf4, Hsp90ab1, Hspa8, Hspa9, Hspbap1, Hspd1, Hspe1, Htr1b, Htr6, Htra2, Hus1, Hyal2, Iapp, Iba57, Ica1, Icam5, Icoslg, Id2,
Id3, Idh2, Idnk, Ier3, Iffo2, Ifgga2l2, Ifitm2, Ifnar1, Ift122, Ift25, Ift88, Igf2, Igfbp1, Igfn1, Igsf6, Ihh, Ikbkb, Ikzf4, Ikzf5l1, Il13ra1-ps1, Il17d, Il17ra, Il17rb, Il1r1, Il6r,
Il6st, Ilf3, Ilrun, Immt, Imp3, Impa2, Inafm1, Ing2, Ino80c, Inpp5e, Inpp5k, Inppl1, Ins2, Insig1, Insig2, Ints3, Ints6l, Ints7, Ipmk, Ipp, Iqcc, Iqce, Iqgap3, Irak1bp1, Irak4,
Irf2bp2, Irf2bpl, Irf3, Irgq, Irs2, Irx5, Isca1, Iscu, Isy1, Isyna1, Itga6, Itgb1bp1, Itln1, Itm2c, Itpk1, Itpkb, Itpr1, Itprid2, Ivns1abp, Izumo4, Jade2, Jag2, Jakmip3, Jarid2, Jazf1,
Jcad, Jmjd4, Jmjd6, Josd1, Jph1, Jph4, Jpt1, Jpt2, Jtb, Junb, Kalrn, Kank2, Kat2a, Kat6a, Katnip, Kbtbd2, Kcna5, Kcnc1, Kcnd3, Kcnh4, Kcnh6, Kcnip3, Kcnj11, Kcnj12, Kcnj4,
Kcnk10, Kcnk12, Kcnk4, Kcnq1, Kcnq4, Kcns2, Kctd13, Kctd14, Kctd21, Kctd5, Kctd9, Kdelr2, Kdm1a, Kdm1b, Kdm3a, Kdm4b, Kdm4c, Kdm5c, Kdm6a, Kdsr, Keap1, Kgd4, Khdc4, Khdrbs1, Khsrp,
Kiaa1614, Kif11, Kif12, Kif16b, Kif19, Kif20a, Kif21b, Kif24, Kif26a, Kif3b, Kif3c, Kifc1, Kirrel2, Kiss1, Kit, Klc1, Klc2, Klf10, Klf11, Klf16, Klf2, Klf9, Klhdc3, Klhdc8a, Klhl11,
Klhl22, Klhl29, Klhl32, Klhl36, Klhl38, Klhl8, Kmt2b, Kmt2e, Kmt5c, Kndc1, Kpna2, Kpna3, Krabd3, Krit1, Krr1, Krtap12-2, Krtcap2, Kxd1, Lactb2, Lad1, Lamc1, Lamp1, Lamtor3, Lancl2, Laptm4a,
Laptm4b, Larp1b, Lasp1, Ldah, Ldb1, Ldhb, Ldlr, Leng1, Leprotl1, Letm2, Letmd1, Lgr4, Lgr5, Lgr6, Lhx2, Lig3, Lima1, Limch1, Lingo1, Lingo3, Llgl1, Lmbrd1, Lmf1, Lmna, Lmntd2,
Lmo1, Lnx1, Lnx2, LOC100363782, LOC100912365, LOC102555635, LOC103690878, LOC103691261, LOC500712, LOC680222, Lonp1, Lonp2, Lonrf2, Lpcat4, Lrba, Lrch3, Lrfn4, Lrp1, Lrp11, Lrp3, Lrp5, Lrp8, Lrpprc, Lrrc1, Lrrc24,
Lrrc27, Lrrc3, Lrrc39, Lrrc42, Lrrc47, Lrrc4b, Lrrc58, Lrrc63, Lrrc73, Lrrc75b, Lrrc8d, Lrrcc1, Lrrfip1, Lrrfip2, Lrriq3, Lrrtm1, Lrrtm2, Lrrtm3, Lrtm2, Lsm10, Lsm14b, Lsm3, Lsm7, Lss, Lto1,
Luc7l3, Lurap1l, Lxn, Ly6e, Lyar, Lypla1, Lyplal1, Lyset, Lysmd1, Lysmd3, Lysmd4, Lyve1, Lztfl1, Lztr1, Macir, Maco1, Macrod1, Macroh2a1, Mad1l1, Mafg, Maged1, Magoh, Mak16, Malt1, Maml1,
Man1a2, Man1b1, Man2b2, Map1lc3b, Map2k6, Map2k7, Map3k2, Map3k4, Map3k5, Map4, Map4k1, Map4k5, Map7, Map7d1, Mapk1, Mapk10, Mapk14, Mapk6, Mapk8, Mapk8ip2, Mapk8ip3, Mapkapk5, Mapre3, Marchf6, Marchf8,
Marcksl1, Mark2, Marveld2, Mast3, Mast4, Mat1a, Mat2a, Matk, Matr3, Mau2, Max, Maz, Mbd1, Mbd2, Mbd4, Mbnl1, Mbp, Mccc2, Mcee, Mcf2l, Mcfd2, Mcm8, Mcmbp, Mcoln1, Mctp1,
Mcub, Mdh1, Mdm4, Me1, Me2, Mea1, Med12, Med12l, Med15, Med16, Med19, Med23, Med26, Med27, Med28, Med9, Megf8, Meig1, Meis1, Mest, Metap1d, Mettl17, Mettl22, Mettl23, Mettl26,
Mettl3, Mex3b, Mfge8, Mfhas1, Mfn2, Mfng, Mfsd1, Mfsd12, Mfsd2a, Mfsd4b, Mfsd6, Mfsd8, Mgarp, Mgat2, Mgat4b, Mgll, Mgmt, Mia2, Micos10, Micos13, Mid1ip1, Midn, Mief1, Mier2, Miga2,
Mindy2, Mink1, Mipep, Mipol1, Mis18a, Mix23, Mkln1, Mknk1, Mknk2, Mkrn1, Mks1, Mlec, Mlh3, Mllt1, Mllt11, Mlx, Mmp16, Mns1, Moap1, Mob1b, Mob3a, Mob3b, Mob4, Mok, Mon1b,
Mon2, Morc2, Morc3, Morn1, Morn2, Morn4, Mphosph10, Mpp3, Mppe1, Mpv17, Mpzl1, Mreg, Mrgprf, Mrgprx1, Mrm1, Mrm2, Mrpl14, Mrpl17, Mrpl34, Mrpl4, Mrpl43, Mrpl45, Mrpl49, Mrps15, Mrps18a,
Mrps18b, Mrps18c, Mrps2, Mrps23, Mrps24, Mrps27, Mrps28, Mrps33, Mrps6, Mrps7, Mrs2, Ms4a10, Ms4a18, Msantd5, Msh2, Msi2, Msl1, Msl3, Msmo1, Msto1, Mt2, Mt3, Mtch1, Mtch2, Mtdh

Transcription factor: Mlxipl (MLX interacting protein-like)
